Curated Gene Ontology annotations of one organism
Evidence codes: EXP inferred from experiment

type II site-specific deoxyribonuclease activity (molecular function, GO:0009036)
- bslIRalpha (Type II restriction enzyme BslI subunit alpha): enables, EXP PMID:10648519
- bslIRbeta (Type II restriction enzyme BslI subunit beta): enables, EXP PMID:10648519

Organism: Bacillus sp. NEB-606
